Organism: Homo sapiens
Source: Probes & Drugs

Targets (13):
- ALDH1A1 (aldehyde dehydrogenase 1 family member A1): biochemical pActivity 5.1
- ALOX15 (arachidonate 15-lipoxygenase): biochemical pActivity 5.2
- AMPC: biochemical pActivity 6.2
- FBXO3 (F-box protein 3): biochemical pActivity 5.7
- FFP: biochemical pActivity 5.45
- FTL (ferritin light chain): biochemical pActivity 4.4
- HPGD (15-hydroxyprostaglandin dehydrogenase): biochemical pActivity 4.6
- HSD17B10 (hydroxysteroid 17-beta dehydrogenase 10): biochemical pActivity 5.1
- KDM4E (lysine demethylase 4E): biochemical pActivity 4.6
- LEF: biochemical pActivity 4.8
- MAPK1 (mitogen-activated protein kinase 1): biochemical pActivity 4.4
- MAPT (microtubule associated protein tau): biochemical pActivity 4.6
- RECQL (RecQ like helicase): biochemical pActivity 4.45

Compound: PD226781
